Early-onset obesity-hyperphagia-severe developmental delay syndrome
Homo sapiens, Orphanet rare diseases and associated genes

A rare syndromic obesity characterized by early-onset severe obesity, hyperphagia and global developmental delay with specific impairment of short term memory and language delay. Patients may represent moderate intellectual disability, stereotyped behaviors, autistic features, impaired nociception, hypotonia and seizures. Facial asymmetry and streak ovaries were also reported in a few cases.

Identifier: ORPHA:99704
Parent terms: is a Syndromic obesity; is a Rare disease with autism; is a Rare syndromic intellectual disability without multiple congenital anomalies/dysmorphic syndrome

Associated genes (1):
- NTRK2 (neurotrophic receptor tyrosine kinase 2): disease-causing germline mutation(s), PMID:613886
